# exon-exon junction complex

Organism: Xenopus laevis
Source: Gene Ontology annotations
Aspect: cellular component
Evidence codes: IEA electronic annotation; ISS sequence or structural similarity

A multi-subunit complex deposited by the spliceosome upstream of messenger RNA exon-exon junctions. The exon-exon junction complex provides a binding platform for factors involved in mRNA export and nonsense-mediated mRNA decay.

Genes annotated directly (2):
- pym1.L (PYM homolog 1, exon junction complex associated factor L homeolog): part of, ISS
- tdrd3.L (tudor domain containing 3 L homeolog): part of, ISS

Genes annotated directly: part of, IEA (4):
magoh.S, magoh.L, casc3.S, casc3.L

Identifier: GO:0035145
Synonyms: EJC; exon junction complex
Parent terms: is a nuclear protein-containing complex
